gamma-guanidinobutyraldehyde dehydrogenase (NAD+) activity
Arabidopsis thaliana, Gene Ontology annotations

Catalysis of the reaction: 4-guanidinobutanal + H2O + NAD+ = 4-guanidinobutanoate + 2 H+ + NADH.

Identifier: GO:0047107
Parent terms: is a aldehyde dehydrogenase (NAD+) activity
Aspect: molecular function
Evidence codes: IBA biological aspect of ancestor; IDA direct assay; IEA electronic annotation

Genes annotated directly (2):
- ALDH10A8 (aldehyde dehydrogenase 10A8): enables, IDA PMID:32845293; IEA; IBA
- ALDH10A9 (aldehyde dehydrogenase 10A9): enables, IDA PMID:32845293; IEA; IBA
